ZNF618 (zinc finger protein 618)
Homo sapiens, ChEA3 tissue library, pancreas

Content: genes co-expressed with the factor in samples of this tissue

Co-expressed genes (300):
FARP1, PROX1, SETD5, GTF2I, GYG2, CTNND2, POGZ, PHC1, ZNF608, MAGI1, RALGPS1, TOX3, PCDHA10, ZNF827, PRR36, ZNF532, DNMT3A, NLGN4X, PCDHGB4, GTF2IP1, IGSF10, SSBP3, ZKSCAN1, SHROOM2, ANK3,
WNK2, DCAF5, REC8, NAV2, CDH10, HECTD4, ZNF154, MYH10, CHST9, CHD6, CBFA2T2, PDE9A, SEMA6A, PBX1, CAMK2N1, LRIG3, FBXW8, AGPAT4, DSP, GPC6, BCL9, PLPPR1, NEO1, PLEKHH1, NOL4L,
CXXC4, CCDC8, HGSNAT, MGAM2, KCTD16, APPL2, CLIP3, GTF2IP4, F7, ADAMTS7, RAB3B, KDM6A, ARID3A, NINL, SYNGAP1, CHD4, KCND1, FRAS1, CLSTN3, KDM5B, RAB36, PTPRD, COL4A5, TBL1X, MAPK4,
CHD7, MRTFB, PCGF3, MATCAP1, CBX5, NREP, A1CF, MAML3, FGFR4, TENM4, AFDN, ZFHX2, CELSR2, RBFOX2, GREB1, KCNH8, POU6F2, SCUBE3, NAV1, FNBP1L, KCNC3, CCDC162P, ZNF609, PCDHB2, CTD-2005D20.1,
DPY19L3, SBK1, LRATD1, MAGED4B, DCX, ALPK3, DDX17, ABI2, NCAM1, PHKA2, AUTS2, GLI3, TCAF1, FOXP4, VANGL2, CPXM1, KCNT2, TTYH1, CFAP91, CASK, KANK1, ARID1A, ZMYM3, SUPT20H, LARGE1,
PTPRT, NRXN3, CEACAM19, CAMSAP3, GATA6, PTCHD3P3, CASTOR3P, HMGB3P32, BACE1, PRDM16, SERPINA11, EFNB3, AC104131.1, ZBED3, PXDN, GPR173, OBSL1, MAN2A2, IGDCC3, KIAA1671, KDM6B, SALL2, PCLO, TENM1, RP11-247I13.6,
PRLR, CYP2C8, DENND2A, LAMB1, PTPRG, IFT140, MMP15, SH3PXD2A, AMOT, MAN2B1, HEPH, SOX5, DOP1B, CD276, CACNA1C, LRRN1, RBPMS, COL27A1, HIC2, TSPYL3, ZMYM2, MAGED1, CADM4, ZNF135, HYDIN2,
PIK3C2B, CLASP1, ARID1B, ACSS3, EBF4, MEX3A, KANSL1, TDRP, KCTD12, SIPA1L3, LAMA1, GIPR, SOX11, ZNF462, SALL4, BMF, SCN3B, SEMA6C, KIAA1958, SHC2, SOX6, TNP1, KLHL3, EFS, PCDHB5,
QPRT, LRCH2, BPTF, SYT2, SMIM10L2A, COL4A6, COBL, VWCE, PBX2, SPMIP5, CEP126, TTC3, CNTN3, SEC31B, GCH1, LLGL1, KSR1, NYNRIN, RAB11FIP4, MBD5, CPT1C, RP11-70K10.2, CLDN6, KDM4B, BRSK1,
KCNJ6, PCDHA8, RP1-305G21.1, NSD3, TBC1D16, FREM2, PLD3, EMID1, LRRN2, MEGF8, DVL3, GRIA3, RP5-1187M17.10, PCDHB15, ONECUT1, RBM5, GATAD2B, CGN, FIGNL2, MEIS1, POMT2, SIM1, TTLL6, ZNF606, VIL1,
VSTM2A, SMIM10L2B, RHOU, GLG1, ASAP3, KIAA1549, IGSF3, EVC, EP300, GDF11, SPRED3, DCHS1, KIF26B, ATN1, ELAPOR2, MEGF10, PRRC2B, FGFR2, NMNAT2, IGF2BP1, ZBTB46, TMEM178A, RP11-393I23.3, ACVR2B, GAB1,
SLC38A3, SRRM2, DDX3P1, ZNRF1, NTRK2, REV3L, ERC1, NHSL1, ANOS1, IPO5P1, RP11-313C15.2, AC006427.2, TLE2, MFAP2, HABP2, NPC1L1, SCRT2, VAV2, KLF7, ADCY6, TEAD2, BRD10, MED12, CRACD, RPL7P28
